Organism: Sus scrofa
Source: Gene Ontology annotations
Aspect: biological process
Evidence codes: IBA biological aspect of ancestor; IEA electronic annotation

Genes annotated directly (2):
- FLOT1 (flotillin 1): involved in, IBA; IEA
- DAB2 (DAB adaptor protein 2): involved in, IBA; IEA

Genes annotated directly: involved in, IEA (7):
SNCA, CLIP3, SMPD1, TFR2, APOE, CALY, DLL1

Further genes annotated to more specific terms (72):
- A0A8W4FCP5
- AHSG (alpha 2-HS glycoprotein)
- ANKFY1 (ankyrin repeat and FYVE domain containing 1)
- APLN (apelin)
- APLNR (apelin receptor)
- APOA1 (apolipoprotein A1)
- ARRB1 (arrestin beta 1)
- ARRB2 (arrestin beta 2)
- ATAD1 (ATPase family AAA domain containing 1)
- AXL (AXL receptor tyrosine kinase)
- AZU1 (azurocidin 1)
- BICD1 (BICD cargo adaptor 1)
- C2 (complement C2)
- C3 (complement C3)
- CALR (calreticulin)
- CAMK1D (calcium/calmodulin dependent protein kinase ID)
- CBL (Cbl proto-oncogene)
- CD47 (CD47 molecule)
- CD63 (CD63 molecule)
- CDC42 (cell division cycle 42)
- CLEC7A (C-type lectin domain containing 7A)
- CLN3 (CLN3 lysosomal/endosomal transmembrane protein, battenin)
- CLU (clusterin)
- COLEC10 (collectin subfamily member 10)
- COLEC11 (collectin subfamily member 11)
- CYBA (cytochrome b-245 alpha chain)
- DGKD (diacylglycerol kinase delta)
- EGF (epidermal growth factor)
- F2RL1 (F2R like trypsin receptor 1)
- FCN2 (ficolin 2)
- FMR1 (Fragile X messenger ribonucleoprotein 1)
- GAS6 (growth arrest specific 6)
- GREM1 (gremlin 1, DAN family BMP antagonist)
- HFE (homeostatic iron regulator)
- HIP1 (huntingtin interacting protein 1)
- IL15 (interleukin 15)
- IL2RB (interleukin 2 receptor subunit beta)
- IL2RG (interleukin 2 receptor subunit gamma)
- ITGB2 (integrin subunit beta 2)
- LDLRAP1 (low density lipoprotein receptor adaptor protein 1)
- LMAN2 (lectin, mannose binding 2)
- LOC100736623 (signal-regulatory protein beta-1)
- LOC100739707 (signal-regulatory protein beta-1)
- LOC102161654 (tyrosine-protein phosphatase non-receptor type substrate 1)
- LOC110260307
- LYAR (Ly1 antibody reactive)
- MBL1 (mannose binding lectin 1)
- MBL2 (mannose binding lectin 2)
- MERTK (MER proto-oncogene, tyrosine kinase)
- MYO18A (myosin XVIIIA)
- NLGN1 (neuroligin 1)
- PCSK9 (proprotein convertase subtilisin/kexin type 9)
- PLCG2 (phospholipase C gamma 2)
- PPT1 (palmitoyl-protein thioesterase 1)
- PTPRC (protein tyrosine phosphatase receptor type C)
- RAB21 (RAB21, member RAS oncogene family)
- RAB27A (RAB27A, member RAS oncogene family)
- SERPINE1 (serpin family E member 1)
- SFRP4 (secreted frizzled related protein 4)
- SFTPD (surfactant protein D)
- SOD1 (superoxide dismutase 1)
- STAP1 (signal transducing adaptor family member 1)
- SYK (spleen associated tyrosine kinase)
- TBC1D5 (TBC1 domain family member 5)
- TF (transferrin)
- TREM2 (triggering receptor expressed on myeloid cells 2)
- TUB (TUB bipartite transcription factor)
- TULP1 (TUB like protein 1)
- VEGFA (vascular endothelial growth factor A)
- VPS28 (VPS28 subunit of ESCRT-I)
- VTN (vitronectin)
- WNT3A (Wnt family member 3A)

GO term: positive regulation of endocytosis
Any process that activates or increases the frequency, rate or extent of endocytosis.
Identifier: GO:0045807
Synonyms: up regulation of endocytosis; up-regulation of endocytosis; upregulation of endocytosis
Parent terms: is a regulation of endocytosis; is a positive regulation of transport; is a positive regulation of cellular component organization
Regulates: positively regulates endocytosis
Child terms with annotated genes: positive regulation of receptor-mediated endocytosis (30); positive regulation of pinocytosis (5); positive regulation of phagocytosis (38); positive regulation of synaptic vesicle endocytosis (1); positive regulation of ubiquitin-dependent endocytosis (1); positive regulation of caveolin-mediated endocytosis (1)
